# GOMF_TRANSLATION_INITIATION_FACTOR_ACTIVITY

Organism: Mus musculus
Source: MSigDB 2026.2.Mm, GO molecular function

translation initiation factor activity

Members (58):
- Eif4e2 (eukaryotic translation initiation factor 4E member 2)
- Eif5b (eukaryotic translation initiation factor 5B)
- Eif4g3 (eukaryotic translation initiation factor 4 gamma, 3)
- Eif2d (eukaryotic translation initiation factor 2D)
- Eif2a (eukaryotic translation initiation factor 2A)
- Eif1ad (eukaryotic translation initiation factor 1A domain containing)
- Eif2s3x (eukaryotic translation initiation factor 2, subunit 3, structural gene X-linked)
- Eif2b3 (eukaryotic translation initiation factor 2B, subunit 3)
- Eif5 (eukaryotic translation initiation factor 5)
- Denr (density-regulated protein)
- Eif4g2 (eukaryotic translation initiation factor 4, gamma 2)
- Eif3e (eukaryotic translation initiation factor 3, subunit E)
- Eif1a (eukaryotic translation initiation factor 1A)
- Eif1ad7 (eukaryotic translation initiation factor 1A domain containing 7)
- Eif3d (eukaryotic translation initiation factor 3, subunit D)
- Eif3b (eukaryotic translation initiation factor 3, subunit B)
- Eif1ad13 (eukaryotic translation initiation factor 1A domain containing 13)
- Eif3j2 (eukaryotic translation initiation factor 3, subunit J2)
- Mcts1 (malignant T cell amplified sequence 1)
- Eif2s2 (eukaryotic translation initiation factor 2 subunit 2 beta)
- Eif1ax (eukaryotic translation initiation factor 1A, X-linked)
- Eif1ad11 (eukaryotic translation initiation factor 1A domain containing 11)
- Eif3l (eukaryotic translation initiation factor 3, subunit L)
- Eif3j1 (eukaryotic translation initiation factor 3, subunit J1)
- Eif1ad4 (eukaryotic translation initiation factor 1A domain containing 4)
- Eif4e3 (eukaryotic translation initiation factor 4E member 3)
- Eif4g1 (eukaryotic translation initiation factor 4, gamma 1)
- Eif1ad14 (eukaryotic translation initiation factor 1A domain containing 14)
- Eif1b (eukaryotic translation initiation factor 1B)
- Eif1ad16 (eukaryotic translation initiation factor 1A domain containing 16)
- Eif2s1 (eukaryotic translation initiation factor 2, subunit 1 alpha)
- Eif3f (eukaryotic translation initiation factor 3, subunit F)
- Mtif2 (mitochondrial translational initiation factor 2)
- Eif3m (eukaryotic translation initiation factor 3, subunit M)
- Eif3i (eukaryotic translation initiation factor 3, subunit I)
- Eif4a1 (eukaryotic translation initiation factor 4A1)
- Eif1ad18 (eukaryotic translation initiation factor 1A domain containing 18)
- Eif1 (eukaryotic translation initiation factor 1)
- Eif3g (eukaryotic translation initiation factor 3, subunit G)
- Eif3c (eukaryotic translation initiation factor 3, subunit C)
- Eif2b2 (eukaryotic translation initiation factor 2B, subunit 2 beta)
- Eif4e1b (eukaryotic translation initiation factor 4E family member 1B)
- Eif1ad15 (eukaryotic translation initiation factor 1A domain containing 15)
- Eif1ad3 (eukaryotic translation initiation factor 1A domain containing 3)
- Eif3k (eukaryotic translation initiation factor 3, subunit K)
- Eif2b4 (eukaryotic translation initiation factor 2B, subunit 4 delta)
- Eif1ad12 (eukaryotic translation initiation factor 1A domain containing 12)
- Eif1ad19 (eukaryotic translation initiation factor 1A domain containing 19)
- Eif3a (eukaryotic translation initiation factor 3, subunit A)
- Mtif3 (mitochondrial translational initiation factor 3)
- Eif4e (eukaryotic translation initiation factor 4E)
- Eif1ad17 (eukaryotic translation initiation factor 1A domain containing 17)
- Eif2b1 (eukaryotic translation initiation factor 2B, subunit alpha)
- Eif2b5 (eukaryotic translation initiation factor 2B, subunit 5 epsilon)
- Eif3h (eukaryotic translation initiation factor 3, subunit H)
- Mcts2 (malignant T cell amplified sequence 2)
- Eif6 (eukaryotic translation initiation factor 6)
- Eif2s3y (eukaryotic translation initiation factor 2, subunit 3, structural gene Y-linked)

Exact source: GO:0003743
